Transcription factor: ZNF609 (zinc finger protein 609)
Species: Homo sapiens
Database: ChEA3 tissue library, adipose
Content: genes co-expressed with the factor in samples of this tissue

Co-expressed genes (300):
EP300 ERC1 CDK12 ANKRD17 HUWE1 FAM193A CLASP1 MTCL2 CREBBP ZNF407 KMT2A ATXN2 MBD5 TCF20 HECTD4 PCNT ALMS1 CLEC16A ZFHX4 RP11-274B21.1 SPEN SRCAP VPS13B CBX5 HCFC1
PTPN14 CNOT4 ASH1L CHD6 FOXK1 TUT4 AAK1 GIGYF2 KMT2C KANSL1 BPTF ABI2 BRD4 NF1 FBXL20 DPY19L2P2 CPLANE1 YLPM1 ARHGEF11 ALG11 SMCR8 ZNF236 PEAK1 HIPK2 PRRC2C
ZNF142 SPDYE16 MAML3 KMT2D AC090094.1 ZFYVE26 PROSER3 TRRAP NCOA6 NBEAL1 ARHGAP35 NOPCHAP1 RDH16 PCDHGA8 HELZ C2CD3 GATAD2B BCAS4 KAT6B TMEM131 CFAP251 FBXL18 HIVEP1 CBL KIF1B
TCAF2 ZNF814 NBPF9 CDC42BPA XRCC2 ORAI2 BOD1L1 BRD10 PATE4 RPAP2 SETD5 MTRFR NRDE2 HERC2 NCOR1 KDM5A BDP1 BCAS3 AC008072.1 SZT2 CYP3A5 CEP89 USF3 CTCFL RP11-124L9.2
SRD5A1 CNKSR3 SLC60A2 CYB5R5 ZSCAN25 MPV17L GADL1 C4BPB RP1-76C18.1 ATP10B ZNF91 KAT6A RP11-10O17.1 CCDC30 PGM5P2 TET1 ZNF562 PCDHGA6 ZZEF1 NIPBL RP11-536C10.3 SPINK9 UBR4 RREB1 SCAF4
IRGQ PPP1R10 MYCBP2 ZNF471 ANKRD11 QSER1 ZNF264 PDE6A PRDM2 AC141586.5 VPS13D TMEM106A TEX9 SFT2D2 HTN1 CCDC122 MACF1 AC073333.1 RP11-9J18.1 RP11-188C12.2 POTEC ACSM2A TSEN2 CCDC169 ZFP64
ERVW-1 CCDC171 BTBD7 WDFY3 ZNF746 POLR1G NEDD4 CREB3L2 SIN3A C2orf81 SYNRG RILPL1 FBXL2 CHP2 PCDHB13 ZNF713 TPH2 FAM227A ZBED6 KIAA1328 DEPDC5 NFX1 TTC34 TREH PEX26
ZNF670-ZNF695 ZNF660 C12orf60 KMT2E SFXN2 LARP1 HYPK SHPRH DIP2C-AS1 DNAH7 ARHGEF9 PHF3 RASEF CNOT1 WNK1 UTRN MCF2L2 SIMC1 BAZ2B SLFN12L SMARCC1 ZNF490 RP11-648O15.1 XYLB ZNF844
MED13 MYLK3 GLB1L3 RP11-386I23.1 TNFRSF9 DLEU1 ANKRD36BP2 TTC28 EYA3 RP11-455G16.1 ZNF382 TULP4 RLIMP1 ARID1A HERC1 RP11-454F8.2 UGT1A1 ARID1B MAML2 PTPRS SLC27A5 NOTCH2NLA FRK MIPOL1 LINC02898
CCDC142 KIAA2012 ASB3 NAV1 GMEB1 TMPPE KYNU CEP350 AGO3 AMER1 REL EFCAB6 SPIRE2 AFG2A USP42 SHISA9 UNC80 ZNF782 SCAPER RP11-15J10.8 PAXIP1 MAVS HTT HSPD1P11 SAP130
ADGRF1 FBXO15 INTU CBFA2T2 GJC1 FAM228B TNRC6B ZFP42 ANKLE1 EMSY INO80C KIAA0825 TBC1D32 CDC42BPB SEC14L6 CYP20A1 SMG1 NHSL2 EPPIN ZNF587 RNF216 ZC3H11D ADGRD2 ZNF619 LPP
ADAM32 MTOR AKR1B15 FUT2 EHMT1 AGO1 PCDHGA5 POM121 CLCN2 ZNF81 HMBOX1 ANKRD36B POLR2J3 RP11-484L7.2 ST3GAL2 WDR72 TMEM236 WTIP ANKRD20A19P EYS IGF1R MDN1 ACSBG1 SYNE2 KIAA0586
